# motor neuron axon guidance

Organism: Danio rerio
Source: ZFIN single-gene phenotypes, by affected structure or process
Aspect: biological process

The process in which the migration of an axon growth cone of a motor neuron is directed to a specific target site in response to a combination of attractive and repulsive cues.

Genes whose perturbation gives this phenotype (23):
- agrn (agrin): (disrupted) WT + MO1-agrn ZDB-PUB-061205-2
- als2b (alsin Rho guanine nucleotide exchange factor ALS2 b): (decreased process quality) os26Tg + MO1-als2b ZDB-PUB-121019-23
- atl1 (atlastin GTPase 1): (disrupted) WT + MO1-atl1 + MO2-atl1 + MO3-atl1 ZDB-PUB-101018-16
- chodl (chondrolectin): (disrupted) ml2Tg + MO3-chodl ZDB-PUB-120330-1
- col6a3 (collagen, type VI, alpha 3): (disrupted) WT + MO2-col6a3 ZDB-PUB-150526-6
- flt4 (fms related receptor tyrosine kinase 4): (process quality) ml2Tg; ncv1Tg + MO1-flt4 ZDB-PUB-130927-30
- lpin1a (lipin 1a): (process quality) AB + MO2-lpin1a ZDB-PUB-210120-2
- mecp2 (methyl CpG binding protein 2): (disrupted) WT + MO4-mecp2 ZDB-PUB-170404-4; (disrupted) WT + MO3-mecp2 ZDB-PUB-170404-4
- musk (muscle, skeletal, receptor tyrosine kinase): (process quality) musk<tbr307/tbr307> ZDB-PUB-090319-7; (process quality) musk<tbr307/tbr307>; ml2Tg ZDB-PUB-090319-7
- nkx2.2a (NK2 homeobox 2a): (disrupted) vu17Tg; vu19Tg + MO4-nkx2.2a (AB) ZDB-PUB-080124-9
- notum2 (notum pectinacetylesterase 2): (disrupted) AB + MO1-notum2 ZDB-PUB-130211-17; (disrupted) AB + MO1-notum2 + MO2-notum2 ZDB-PUB-130211-17; (disrupted) AB + MO2-notum2 ZDB-PUB-130211-17
- nrp1a (neuropilin 1a): (process quality) WT + MO2-nrp1a ZDB-PUB-160510-13
- olfm2a (olfactomedin 2a): (disrupted) rw0Tg + MO2-olfm2a ZDB-PUB-071129-2
- plod3 (procollagen-lysine, 2-oxoglutarate 5-dioxygenase 3): (process quality) plod3<tz290/tz290> ZDB-PUB-970210-34; (process quality) plod3<ts286/ts286> ZDB-PUB-970210-34; (process quality) plod3<tv205a/tv205a> ZDB-PUB-970210-34
- plxna3 (plexin A3): (disrupted) plxna3<p55emcf/p55emcf> ZDB-PUB-070820-11; (disrupted) WT + MO1-plxna3 ZDB-PUB-081217-16; (process quality) WT + MO1-plxna3 ZDB-PUB-130124-2
- rtn4b (reticulon 4b): (process quality) ml2Tg + MO2-rtn4b ZDB-PUB-140513-98
- sema5a (sema domain, seven thrombospondin repeats (type 1 and type 1-like), transmembrane domain (TM) and short cytoplasmic domain, (semaphorin) 5A): (disrupted) WT + MO1-sema5a ZDB-PUB-081217-16
- smn1 (survival of motor neuron 1, telomeric): (disrupted) ml2Tg + MO1-smn1 ZDB-PUB-131024-16; (decreased process quality) os26Tg + MO1-smn1 ZDB-PUB-121019-23
- spg11 (SPG11 vesicle trafficking associated, spatacsin): (process quality) zf532Tg + MO3-spg11 ZDB-PUB-120718-41
- tmem41b (transmembrane protein 41B): (decreased process quality) os26Tg + MO1-tmem41b ZDB-PUB-121019-23
- vegfc (vascular endothelial growth factor c): (process quality) ml2Tg; ncv1Tg + MO4-vegfc ZDB-PUB-130927-30
- wnt11 (wingless-type MMTV integration site family, member 11): (process quality) ml2Tg + MO3-wnt11 ZDB-PUB-090319-7; (process quality) WT + MO3-wnt11 ZDB-PUB-090319-7
- zfyve26 (zinc finger, FYVE domain containing 26): (process quality) zf532Tg + MO1-zfyve26 ZDB-PUB-120718-41; (process quality) zf532Tg + MO2-zfyve26 ZDB-PUB-120718-41

Further genes annotated to more specific terms (1):
- capn1a (calpain 1, (mu/I) large subunit a)

Identifier: GO:0008045
Synonyms: motoneuron axon guidance; motor axon guidance; motor axon pathfinding
Parent terms: is a axon guidance
Child terms with annotated genes: branchiomotor neuron axon guidance (2)
